Organism: Macaca mulatta
Source: Gene Ontology annotations
Aspect: biological process
Evidence codes: IBA biological aspect of ancestor; IEA electronic annotation

Genes annotated directly (1):
- SLC48A1 (solute carrier family 48 member 1): involved in, IBA; IEA

Genes annotated directly: involved in, IEA (6):
ABCB6 ABCB7 ATG9A HPX PGRMC2 SLC46A1

Further genes annotated to more specific terms (3):
- ABCC5 (ATP binding cassette subfamily C member 5)
- FLVCR1
- FLVCR2

GO term: heme transport
The directed movement of heme, any compound of iron complexed in a porphyrin (tetrapyrrole) ring, into, out of or within a cell, or between cells, by means of some agent such as a transporter or pore.
Identifier: GO:0015886
Synonyms: haem transport
Parent terms: is a nitrogen compound transport; is a iron coordination entity transport
Child terms with annotated genes: heme transmembrane transport (3); heme export (2)
